# PMC3419980-leu201249x4.xls-H3K9Ac-RUNX1ETO Expression-All Gene Regions Overlapping With RUNX1 ETO Peaks Genes Changing Histone Acetylation And Show More Than 2 Fold Differential Expression RUNX1

Organism: Homo sapiens
Source: Enrichr library Rummagene transcription factors
Set type: gene sets mined from supplementary tables of open-access papers
Resource: https://rummagene.com/

Genes (223):
MYL12A, PRG2, RAB31, RHOU, CTTN, PKD1, CDCP1, KRTCAP2, IRF8, CPEB2, DUSP5, SDC1, LAT2, ANAPC7, DSTYK, IL1B, NINJ2, VPS8, ACOT7, CST7, SLC45A3, ACTN1, SEMA4A, SPIN1, CKAP2L,
ABHD4, EGFL7, SLC39A3, CTAGE4, HCST, BBS2, CYB561, ALDH3B1, ZMAT3, PC, RFFL, FLNA, PTGER4, FGL2, TNFSF10, TREX1, LNPEP, TBC1D10C, RASGRP2, MMP28, SATB2, RBM38, RASAL3, CEACAM3, JUN,
ARHGAP22, PPP1R3B, LRRC8C, CCND2, LDLRAD3, MBP, ABR, IGFBP7, ATP2B4, CEBPD, AIF1L, RASSF5, ITM2C, SLA2, PCSK6, PARL, F11R, USP15, CYP2E1, FUT8, ELF4, ARRDC2, CYTH4, ZBTB16, XYLT1,
PRAM1, CD82, RNF24, PSTPIP1, FSCN1, CD55, KIF21B, BIK, CTAGE15, FGR, TFIP11, DYRK1A, IRF1, CFLAR, GLRX, SYNJ1, RASSF2, RHOB, PTPRCAP, PPP1R18, ELMO1, MCAT, FAM171A1, ETHE1, TSN,
PDCL3, ARHGAP30, EMID1, SHANK3, PTK2B, TRAPPC9, DDIT4, ATP8B2, TRPM2, ETV5, ZFP36L2, DPEP2, UBASH3B, NDRG1, TTYH2, RPS6KA1, LTC4S, GNG2, TESC, ADGRE2, NFE2, CEBPA, PTPN6, DNTTIP2, HSH2D,
NRXN2, CLIP2, SLC25A19, CCND1, ATG16L2, HCK, CTAGE9, TSKU, ZNF438, CTAGE1, ZBED5, VSIG4, SLC2A14, BIN1, EFHD2, CD63, CTAGE8, ADGRG5, WDR26, EHBP1, FUT7, PLPP3, HOXA1, PAG1, SEH1L,
CTSG, PFKP, ADGRE5, RGS3, TMEM237, SLA, AOAH, OLIG1, MLC1, CLDN12, NKG7, CEACAM4, WT1, GNB1L, MYL12B, GTF2IRD1, YWHAZ, FKBP4, SH3BGRL3, CC2D1B, PARP8, RNASE3, PPM1M, IRS2, SLC39A11,
SYTL1, ITGA6, TSPAN9, CYTL1, AGTPBP1, AFF2, MIA2, SH2B3, STING1, SGTA, RASGRP3, PTPN22, HTRA4, NCF2, RNASE2, ST18, PITPNC1, CAMK2G, CAPG, GSN, IL16, TRIM8, CABLES1, RIN3, SLC43A3,
RETN, AK5, SLC2A3, HELZ2, SIPA1L3, KCNAB2, INO80C, AIF1, GPRC5C, BPI, PRDX1, TLE4, SNX3, RFX2, ZFP36L1, SNED1, SLBP, NUCB2, CTAGE6, GLIPR2, CTSD, HM13, OGG1

Study: PMC3419980
